Fanconi anemia complementation group Q
Mus musculus, Alliance of Genome Resources disease annotations

A Fanconi anemia that has material basis in compound heterozygous mutation in the ERCC4 gene on chromosome 16p13.

Identifier: DOID:0111093
Synonyms: FANCQ
Parent terms: is a autosomal recessive disease; is a Fanconi anemia
Evidence codes: IEA electronic annotation

Associated genes (1):
- Ercc4 (excision repair cross-complementing rodent repair deficiency, complementation group 4): implicated via orthology, IEA based on ERCC4 (Hsa)
